isoliquiritigenin
Homo sapiens, DSigDB

Evidence: ChEMBL activity

Targets (7):
- ATAD5 (ATPase family AAA domain containing 5): Potency 8196.1 nM
- CYP2C19 (cytochrome P450 family 2 subfamily C member 19): Potency 3981.1 nM
- GBA1 (glucosylceramidase beta 1): Potency 11220.2 nM; Potency 4466.8 nM; Potency 3981.1 nM; Potency 1778.3 nM
- JUN (Jun proto-oncogene, AP-1 transcription factor subunit)
- MAPT (microtubule associated protein tau): Potency 11220.2 nM; Potency 10000.0 nM; Potency 7943.3 nM
- RELA (RELA proto-oncogene, NF-kB subunit)
- CYP3A4 (cytochrome P450 family 3 subfamily A member 4): Potency 10000.0 nM
